Organism: Homo sapiens
Source: ChEA3 tissue library, pancreas
Content: genes co-expressed with the factor in samples of this tissue

Co-expressed genes (299):
GATA4, CRISPLD1, FIGNL2, FOXA1, TMEFF1, CLIC6, AC104131.1, APOE, HABP2, ARHGAP42P2, SERPINF2, HOXA1, PDE11A, SYNPR, SBK1, TSPAN6, RBM46, SLC26A3, RARB, DIO1, TLCD4, KDM6A, LAMA1, VRTN, RIMS4,
EMID1, IGFBP2, SERPINF1, NPY5R, SP8, PCDHB5, GUCA1A, PLPPR3, SLC7A3, QPRT, SOX11, MDK, COL26A1, FREM2, LHFPL1, C1QL2, GATA6, PMEL, IGDCC3, KLHL13, GLB1, CPXM1, KEL, AMBP, GAL3ST3,
HEPH, CTXN1, VWCE, AMOT, FZD7, WFIKKN1, NIPSNAP1, HIC2, TUBB2B, ACSS3, ARID3B, AMHR2, ARID3A, HNRNPA0, SSC4D, GFRA1, ART5, CDX2, SEMA6A, DSC2, IGF2BP1, ADAMTS7, CFAP77, FBN3, ARSL,
PGM5P4, UGT3A1, CASK, PCDHB2, SINHCAF, CLDN6, NREP, MEX3A, CIMAP3, MFAP2, FRZB, MACROH2A2, TEAD2, RHOU, SOX21, SPMIP5, GPC2, FZD2, MTTP, ZNF764, TYRO3, RP11-350D17.3, PURG, SMTNL2, CBX2,
PCDHGB4, FAM171A2, DPY19L3, DLL1, FOXJ1, CDH2, GALM, TMSB15A, ITM2A, LLGL1, SLITRK2, NLGN4X, F8A2, TMEM178A, TRPC4, AKAP14, CTPS2, MARCKS, CADM4, KDM5B, RCOR2, ADGRL3, CBLIF, NR2F6, IGF2,
FGB, RAD1P2, SOX2, GYG2, ANGPT2, CCKBR, LIN28B, BCAM, LRAT, C5, PABPC4L, SVOPL, RAB11FIP4, GALNT16, LRRN1, ITIH1, FAM162B, VTN, ADGRA3, LL22NC03-24A12.9, ADAMTS19, MAF, EFS, CERS4, CD276,
TMEM47, CRABP1, CCDC8, ZFP36L2, PRM1, KRT8P36, NMRK2, ANKRD66, NPY1R, BCL7A, TRAV18, COL4A5, GLYATL1, CIMIP2B, MARCKSL1, ELAPOR2, TRABD2B, AGPAT4, PLCL1, CYP26B1, NR6A1, MLLT11, NRXN3, TBX22, CCDC60,
SALL4, PPP6R2P1, E2F5, SMO, LIN28A, MEX3D, TGIF2, PRKAB2, CFAP126, IPO5P1, SOX4, MSI1, F2, CDH6, SLC17A8, CRYM, EFNB3, HES1, GPC3, RP5-961K14.1, RNASEH1P1, DCAF12L1, FAM181B, PRR5-ARHGAP8, DIPK2A,
HS6ST2, HOXA4, TMEM98, OTX2, RCN2, IGLON5, NRAP, COL4A6, NINL, IHH, RP11-692N5.2, CLDN19, CPN1, PPP1R3B, FGFR2, FZD5, FRAT1, LAMB1, ZMYM3, CTD-2313D3.1, PARD6G, ANKRD53, ZNF703, ARSLP1, HNRNPLL,
ECE1, LRIG3, NNAT, SERPINA11, PRTG, VIL1, WFDC2, MYCL, CADM3, CGN, COL2A1, UBD, CLIC5, LDHB, WDR86, DDAH2, DUSP9, GTF2IP4, BDH2, CKAP4, CAMK2D, LYPD6B, CTD-2342I9.1, DRC1, GPRC5C,
ROR2, PLAAT5, DBN1, LRCH2, ARHGAP42, AGR3, GPR160, PLEKHA8, ADAMTS16, FOXA2, CTD-2005D20.1, MAP3K19, PTPN5, CFAP100, RPRM, SPAG6, UGT3A2, ADH5, SLN, CH17-478G19.2, TF, LRRC4B, CCDC160, SULT1C4, TRIM24,
MID1IP1, APOA1, GLDC, STK26, PLD3, ADGRG7, RP11-468N14.09, RP11-235G24.2, TMEM144, GPC4, MOXD1, MANBA, NPPB, VPS37D, DPP10, CD164, IGSF3, CD177, AC009133.22, ZNF738, DCPH1, TMEM200C, MGAM, TSGA10IP

Transcription factor: ISX (intestine specific homeobox)
